Gene list: GOBP_NEGATIVE_REGULATION_OF_T_CELL_CYTOKINE_PRODUCTION
Species: Homo sapiens
Database: MSigDB 2026.2.Hs, GO biological process
Description: negative regulation of T cell cytokine production
Exact source: GO:0002725

Members (13):
- ARG1 (arginase 1)
- BTLA (B and T lymphocyte associated)
- FOXP3 (forkhead box P3)
- HFE (homeostatic iron regulator)
- HLA-F (major histocompatibility complex, class I, F)
- IFNA2 (interferon alpha 2)
- IFNB1 (interferon beta 1)
- LILRB4 (leukocyte immunoglobulin like receptor B4)
- SLAMF1 (signaling lymphocytic activation molecule family member 1)
- SMAD7 (SMAD family member 7)
- TBX21 (T-box transcription factor 21)
- TNFRSF14 (TNF receptor superfamily member 14)
- XCL1 (X-C motif chemokine ligand 1)
